tRNA threonylcarbamoyladenosine modification
Danio rerio, Gene Ontology annotations

The attachment of a carbonyl group and a threonine to the amino group of the adenine residue immediately 3' of the anticodon, in tRNAs that decode ANN codons (where N is any base).

Identifier: GO:0002949
Synonyms: t6A biosynthesis; t6A biosynthetic process; t6A tRNA modification; threonylcarbamoyladenosine anabolism; threonylcarbamoyladenosine biosynthesis; threonylcarbamoyladenosine biosynthetic process
Parent terms: is a tRNA modification
Aspect: biological process
Evidence codes: IBA biological aspect of ancestor; IEA electronic annotation; ISS sequence or structural similarity

Genes annotated directly (6):
- si:ch211-153b23.4 (si:ch211-153b23.4): involved in, IBA
- osgep (O-sialoglycoprotein endopeptidase): involved in, IEA; ISS
- si:ch211-153b23.3 (si:ch211-153b23.3): involved in, IBA
- osgepl1 (O-sialoglycoprotein endopeptidase-like 1): involved in, IEA; ISS
- tp53rk (TP53 regulating kinase): involved in, IBA
- tprkb (Tp53rk binding protein): involved in, ISS; IBA
